GO term: lipid homeostasis
Species: Aspergillus nidulans FGSC A4
Database: Gene Ontology annotations
Description: Any process involved in the maintenance of an internal steady state of lipid within an organism or cell.
Identifier: GO:0055088
Parent terms: is a chemical homeostasis
Child terms with annotated genes: acylglycerol homeostasis (1); phospholipid homeostasis (3); intracellular sphingolipid homeostasis (1)
Aspect: biological process
Evidence codes: IBA biological aspect of ancestor; IEA electronic annotation

Genes annotated directly (2):
- ANIA_04386 (ABC1 kinase family protein): involved in, IBA; IEA
- ANIA_09405 (MCP1 family protein): involved in, IBA; IEA

Genes annotated directly: involved in, IBA (5):
ANIA_02720, ANIA_04046, ANIA_04224, ANIA_07233, SCS3

Further genes annotated to more specific terms (5):
- ANIA_01933 (ORMDL family protein)
- ANIA_04992 (phospholipid:diacylglycerol acyltransferase)
- ANIA_06329 (putative fermentation associated protein (Csf1))
- ANIA_11072 (diacylglycerol acyltransferase type 2A)
- gem1 (ERMES complex Ca(2+)-binding regulatory GTPase GEM1)
